# egfrtargeted

Organism: Homo sapiens
Source: Harmonizome dataset GeneRIF Biological Term Annotations
Set type: biological term
Association: gene-biological term associations from literature-supported statements describing functions of genes
Measurement: association by literature curation

Genes (14):
- ANXA6 (annexin A6)
- AREG (amphiregulin)
- BBC3 (BCL2 binding component 3)
- CRTC1 (CREB regulated transcription coactivator 1)
- EGF (epidermal growth factor)
- EGFR (epidermal growth factor receptor)
- ERBB2 (erb-b2 receptor tyrosine kinase 2)
- ERBB3 (erb-b2 receptor tyrosine kinase 3)
- HIF1A (hypoxia inducible factor 1 subunit alpha)
- IDH1 (isocitrate dehydrogenase (NADP(+)) 1)
- KDR (kinase insert domain receptor)
- KRAS (KRas proto-oncogene, GTPase)
- MAML2 (mastermind like transcriptional coactivator 2)
- PIK3CA (phosphatidylinositol-4,5-bisphosphate 3-kinase catalytic subunit alpha)
